GO term: spinal cord oligodendrocyte cell differentiation
Species: Macaca mulatta
Database: Gene Ontology annotations
Description: The process in which neuroepithelial cells in the neural tube acquire specialized structural and/or functional features of oligodendrocytes. Oligodendrocytes are non-neuronal cells. The primary function of oligodendrocytes is the myelination of nerve axons in the central nervous system. Differentiation includes the processes involved in commitment of a cell to a specific fate.
Identifier: GO:0021529
Parent terms: is a cell differentiation in spinal cord; is a oligodendrocyte differentiation
Aspect: biological process
Evidence codes: IEA electronic annotation

Genes annotated directly (1):
- SOX13 (SRY-box transcription factor 13): involved in, IEA
